Organism: Rattus norvegicus
Source: Wikipathways, Enrichment Map gene sets

Genes (46):
- Adck2 (aarF domain containing kinase 2)
- Atp5f1a (ATP synthase F1 subunit alpha)
- Atp5mc1 (ATP synthase membrane subunit c locus 1)
- Atp5mc3 (ATP synthase membrane subunit c locus 3)
- Atp5me (ATP synthase membrane subunit e)
- Atp5mf (ATP synthase membrane subunit f)
- Atp5pb (ATP synthase peripheral stalk-membrane subunit b)
- Atp5pf (ATP synthase peripheral stalk subunit F6)
- Atp5po (ATP synthase peripheral stalk subunit OSCP)
- Cd320 (CD320 molecule)
- Coxfa4 (cytochrome c oxidase associated subunit FA4)
- Dmac2l (distal membrane arm assembly component 2 like)
- Gzmb (granzyme B)
- Gzmc (granzyme C)
- mt-Atp6 (ATP synthase 6, mitochondrial)
- mt-Co3 (cytochrome c oxidase III, mitochondrial)
- mt-Nd1 (NADH dehydrogenase 1, mitochondrial)
- mt-Nd2 (NADH dehydrogenase 2, mitochondrial)
- mt-Nd3 (NADH dehydrogenase 3, mitochondrial)
- mt-Nd4 (NADH dehydrogenase 4, mitochondrial)
- mt-Nd4l (NADH dehdrogenase 4L, mitochondrial)
- mt-Nd5 (NADH dehydrogenase 5, mitochondrial)
- mt-Nd6 (NADH dehydrogenase 6, mitochondrial)
- Ndufa10l1 (NADH dehydrogenase (ubiquinone) 1 alpha subcomplex 10-like 1)
- Ndufa2 (NADH:ubiquinone oxidoreductase subunit A2)
- Ndufa5 (NADH:ubiquinone oxidoreductase subunit A5)
- Ndufa7 (NADH:ubiquinone oxidoreductase subunit A7)
- Ndufa8 (NADH:ubiquinone oxidoreductase subunit A8)
- Ndufa9 (NADH:ubiquinone oxidoreductase subunit A9)
- Ndufab1 (NADH:ubiquinone oxidoreductase subunit AB1)
- Ndufb10 (NADH:ubiquinone oxidoreductase subunit B10)
- Ndufb2 (NADH:ubiquinone oxidoreductase subunit B2)
- Ndufb5 (NADH:ubiquinone oxidoreductase subunit B5)
- Ndufb6 (NADH:ubiquinone oxidoreductase subunit B6)
- Ndufb7 (NADH:ubiquinone oxidoreductase subunit B7)
- Ndufb8 (NADH:ubiquinone oxidoreductase subunit B8)
- Ndufc1 (NADH:ubiquinone oxidoreductase subunit C1)
- Ndufc2 (NADH:ubiquinone oxidoreductase subunit C2)
- Ndufs2 (NADH:ubiquinone oxidoreductase core subunit S2)
- Ndufs3 (NADH:ubiquinone oxidoreductase core subunit S3)
- Ndufs4 (NADH:ubiquinone oxidoreductase subunit S4)
- Ndufs5 (NADH:ubiquinone oxidoreductase subunit S5)
- Ndufs6 (NADH:ubiquinone oxidoreductase subunit S6)
- Ndufs8 (NADH:ubiquinone oxidoreductase core subunit S8)
- Ndufv1 (NADH:ubiquinone oxidoreductase core subunit V1)
- Ndufv3 (NADH:ubiquinone oxidoreductase subunit V3)

Pathway: Oxidative phosphorylation
Identifier: WP1283
